microRNA set: L-asparagine transmembrane transporter activity (GO:0015182)
Species: Mus musculus
Database: miEAA, GO Annotations indirect mature

microRNAs (5):
- mmu-miR-15a-5p
- mmu-miR-425-5p
- mmu-miR-489-3p
- mmu-miR-878-3p
- mmu-miR-9-5p
